# lip cancer

Organism: Homo sapiens
Source: Harmonizome dataset DISEASES Text-mining Gene-Disease Association Evidence Scores
Set type: disease
Association: gene-disease associations from automated text-mining of biomedical literature
Measurement: association by text-mining

Genes (24):
- TGM4 (transglutaminase 4)
- STAG2 (STAG2 cohesin complex component)
- AARS1 (alanyl-tRNA synthetase 1)
- CD6 (CD6 molecule)
- TNFRSF25 (TNF receptor superfamily member 25)
- NDUFS2 (NADH:ubiquinone oxidoreductase core subunit S2)
- MED12 (mediator complex subunit 12)
- HPD (4-hydroxyphenylpyruvate dioxygenase)
- MYCL (MYCL proto-oncogene, bHLH transcription factor)
- PER3 (period circadian regulator 3)
- F2RL1 (F2R like trypsin receptor 1)
- SH2D1A (SH2 domain containing 1A)
- PER2 (period circadian regulator 2)
- PER1 (period circadian regulator 1)
- MIF (macrophage migration inhibitory factor)
- MGP (matrix Gla protein)
- VEGFC (vascular endothelial growth factor C)
- FMR1 (fragile X messenger ribonucleoprotein 1)
- IL2 (interleukin 2)
- IGFBP3 (insulin like growth factor binding protein 3)
- TP53 (tumor protein p53)
- MDM2 (MDM2 proto-oncogene)
- MSH2 (mutS homolog 2)
- MLH1 (mutL homolog 1)
